Abnormal dentate nucleus morphology
Homo sapiens, Human Phenotype Ontology gene annotations

An abnormality of the dentate nucleus.

Identifier: HP:0100321
Synonyms: Abnormality of the dentate nucleus
Parent terms: is a Abnormal cerebellum morphology
Child terms with annotated genes: Cerebellar dentate nucleus calcification (10); Atrophy of the dentate nucleus (2)

Genes with this phenotype in their diseases (9):
- FTL (ferritin light chain): Neuroferritinopathy (ORPHA:157846, frequent)
- IARS2 (isoleucyl-tRNA synthetase 2, mitochondrial): Leigh syndrome (ORPHA:506, frequent)
- NOTCH3 (notch receptor 3): autosomal recessive cerebral arteriopathy with subcortical infarcts and leukoencephalopathy 1 (OMIM:621295, 1/1)
- GFAP (glial fibrillary acidic protein): Alexander disease (OMIM:203450, 1/1)
- KLC4 (kinesin light chain 4): early-childhood-onset neurodegeneration with retinitis pigmentosa, sensorineural hearing loss, and demyelinating peripheral neuropathy (OMIM:621129, 3/3)
- CLCN3 (Cl-/H+ antiporter 3): neurodevelopmental disorder with seizures and brain abnormalities (OMIM:619517, 2/2); neurodevelopmental disorder with hypotonia and brain abnormalities (OMIM:619512, 3/9)
- DPM1 (dolichyl-phosphate mannosyltransferase subunit 1, catalytic): DPM1-CDG (ORPHA:79322, frequent)
- CYP27A1 (cytochrome P450 family 27 subfamily A member 1): Cerebrotendinous xanthomatosis (ORPHA:909, occasional); cerebrotendinous xanthomatosis (OMIM:213700)
- CP (ceruloplasmin): Aceruloplasminemia (ORPHA:48818, occasional)

Further genes annotated to more specific terms (12):
PDGFRB MYORG JAM2 NAA60 WDR81 ERCC8 ERCC6 PDGFB SNORD118 ATN1 XPR1 SLC20A2
